Organism: Canis lupus familiaris
Source: Gene Ontology annotations
Aspect: biological process
Evidence codes: IEA electronic annotation; IMP mutant phenotype

Genes annotated directly (2):
- RAB10 (RAB10, member RAS oncogene family): involved in, IMP PMID:17132146
- ZDHHC7 (zinc finger DHHC-type palmitoyltransferase 7): involved in, IEA

Further genes annotated to more specific terms (8):
CAMSAP3, CDC42, MYO9A, NHERF1, OPHN1, RHOA, SH3BP1, SYNE4

GO term: polarized epithelial cell differentiation
The process in which a relatively unspecialized cell acquires specialized features of a polarized epithelial cell. The polarized epithelial cell can be any of the cells within an epithelium where the epithelial sheet is oriented with respect to the planar axis.
Identifier: GO:0030859
Parent terms: is a epithelial cell differentiation; part of morphogenesis of a polarized epithelium
Child terms with annotated genes: establishment of epithelial cell apical/basal polarity (8)
